# ZNF333 (zinc finger protein 333)

Organism: Homo sapiens
Source: ChEA3 tissue library, pancreas
Content: genes co-expressed with the factor in samples of this tissue

Co-expressed genes (300):
CALN1 PAX1 PXYLP1 TRIM72 PPIAL4G CFAP251 MIR9-1HG SEC14L3 ERVFRD-1 RGSL1 SIAH3 PCDHB1 GPLD1 RP11-358L22.2 MOBP FBXO48 IBA57 PGBD4 KASH5 LHX9 INTS6 TBR1 FAM110D ZNF268 SRGAP2B
NAV3 CNDP1 SLC5A5 MYADML CCDC148 AICDA SALL3 PPARA CNR2 WSCD1 GAN STAC2 COL28A1 MYO3B SCRG1 KIAA1210 TMEM239 RP5-994D16.11 LGI1 SULT1A1 DMBT1L1 KIAA0825 ALG14 TFAP4 MTRNR2L4
CDKL1 GDPGP1 MS4A10 ARIH1 MAS1 AC002429.5 PPIL6 SLC35G3 ZNF284 RP11-93O17.2 AP1M1 H2BC26 AGBL1 PLA2G4E MARVELD2 PTCHD1 TARM1 MEIOC RNASEH2B KLLN PCNX2 TPM4P1 AC083899.1 C10orf67 RP11-21G15.1
CSF2RA ZNF652 SCUBE1 ZBTB25 CRB1 FAM76A CACNG2 CD3G CELF5 BCDIN3D LLNLF-187D8.1 DR1 EFR3B KB-1980E6.2 COL19A1 OFCC1 PIAS2 GRM3 ZNF66 EMX2 RHD UBTFL11 ZNF99 CDH7 ABC7-42418200C9.1
CT55 MS4A2 RPS2P45 LYPD4 RPL7AP69 RPGRIP1 RP11-638L3.4 GCM1 BRD7P1 OR7E21P DCUN1D3 SERAC1 OTUD4P1 LMO3 ANGEL2 PRAMEF17 SLC25A48 RP11-66N5.2 TTC39C KRTAP5-4 OR2H2 RP11-266E8.2 VN1R8P MYOG VEZF1P1
ZNF285 RP11-350G24.2 MTHFD2P1 RP11-159K7.1 CTAGE12P RP11-531F16.3 AC008686.1 RP11-534I8.1 FARSBP1 CORIN RP11-1217F2.22 TRMT9B MARK2P8 RP11-104C4.6 IL5RA NIFKP4 DNAJB5P1 RP5-928E24.4 GPR85 HMGN1P14 RPL22P18 CCNDBP1 AC091493.1 RP11-480O10.2 CTD-2062F14.2
RP11-329N22.2 RP11-113I24.1 SEC63P2 NDUFB4P2 RPS3AP46 RP11-43P5.1 LARP1BP1 RP5-964H19.2 HTATSF1P1 TDRD12 PPM1N GBP1P1 CDY7P CTD-2299E8.1 PPP1R12BP1 UBE2HP1 FOXG1 CTD-3233P19.8 CYCSP35 RP3-455H14.1 OR8B5P ZNF72BP RP11-354K4.1 AC090453.1 FGF8
OR7E55P RP11-420K14.1 RP13-383K5.4 AK6P2 PSMC1P3 SYCP3 UBTFL9 MTATP8P2 RP11-307L3.2 RP11-382J24.2 GNAQP1 RP11-703I16.3 EMP2 RP6-159A1.2 AC025263.3 OR7E148P AC004386.4 RP11-503N18.5 ZNF736P11Y PDGFA RPS5P7 OR7E35P SDAD1P2 UBE2NL RP11-628J14.1
MTND1P14 DASS-23B5.1 RP11-472B18.1 ERHP1 RP11-548N1.1 MTND4P13 TSPY5P MTND5P21 CMB9-14B22.1 IMPDH1P6 MTND2P40 ERBB4 ZNF92P2 MSX1 ZNF688 SCN2B CTD-2538A21.1 ATG7 SHLD2P2 FUCA1P1 RP3-341D10.1 WIF1 RP11-532L16.1 CD47 RP11-364M6.1
RPL23AP19 SLC13A1 SDHCP4 RPL6P21 DDX6P2 RP11-883G10.1 ADRB1 IFNL3P1 SFI1 RP11-347H15.2 RP4-775C13.1 NPM1P14 TPT1P12 RPS20P35 TPT1P11 MARCKSL1P2 RP11-309P22.1 TUBB4BP7 BCORP1 RP11-451G4.2 CIBAR1P1 AC073264.10 PPP1R2B CDC42SE1 KXD1
RHOXF2B SHCBP1L AC073055.2 TNIP3 KLHL33 GTF2IRD2P1 CICP27 AC004938.5 RP4-673D20.6 HLA-DQA1 AC017078.1 ZNF723 EYA1 RP11-473P24.2 CDC20B AKAP17BP RP11-342F17.2 BTBD7P1 OPRK1 ANKUB1 HMGB3P5 RP11-494M8.1 CCNL2P1 RP1-34L19.1 HNRNPA1P47
AFMID ANKRD30B RP1-292B18.1 SPMIP8 AC010733.5 NPM1P11 RPL7P36 DLX6 RAD51AP1P1 ATXN3 YWHAQP7 RP11-188C12.2 EIF2S2P5 TEX56P OFD1P17 RP11-362F19.2 KLHL34 HNRNPA1P28 STAR NT5C3AP1 RPS3AP5 GPATCH2 DPPA4 SENP2 PRSS3P1
